Organism: Canis lupus familiaris
Source: Gene Ontology annotations
Aspect: molecular function
Evidence codes: IBA biological aspect of ancestor; IEA electronic annotation

Genes annotated directly: enables, IBA; IEA (4):
GUCA1A GUCA1B GUCA1C NCS1

GO term: calcium sensitive guanylate cyclase activator activity
Binds to and increases the activity of guanylate cyclase in response to a change in calcium ion concentration.
Identifier: GO:0008048
Parent terms: is a guanylate cyclase activator activity
